Orphan nuclear receptor NR1I3 (NR1I3)
Therapeutic Target Database, successful target

Gene: NR1I3
Synonyms: Orphan nuclear receptor MB67; Orphan nuclear receptor CAR; Nuclear receptor subfamily 1 group I member 3; Nuclear receptor CAR; Constitutive androstane receptor; Constitutive active response; Constitutive activator of retinoid response; CAR
Class: Nuclear hormone receptor
Function: Transactivates both the phenobarbital responsive element module of the human CYP2B6 gene and the CYP3A4 xenobiotic response element. Binds and transactivates the retinoic acid response elements that control expression of the retinoic acid receptor beta 2 and alcohol dehydrogenase 3 genes.

Drugs by highest clinical status
Approved: Meclizine (modulator)
Investigative: CITCO (agonist); TCPOBOP (agonist); androstenol (antagonist); androstanol (antagonist); (5BETA)-PREGNANE-3,20-DIONE (inhibitor)
